# PMC7576355 F1

Organism: Homo sapiens
Source: Enrichr library PFOCR Pathways 2023
Set type: genes read from a pathway figure of a published paper
Resource: https://pfocr.wikipathways.org/

Genes (10):
TF, MTOR, CDK2, FOXO1, CDK6, ELK1, SRC, AR, TRF, CDK4

Study: PMC7576355
